SANGUINARINE
Homo sapiens, DSigDB

Evidence: PubChem bioassay activity

Targets (38):
- AHR (aryl hydrocarbon receptor): AhR Potency (uM) 5.5157 uM; Potency 6.6824 uM
- ALOX12 (arachidonate 12-lipoxygenase, 12S type): Potency 12.5893 uM
- ALOX15 (arachidonate 15-lipoxygenase): Potency 3.1623 uM; Potency 7.9433 uM
- AR (androgen receptor): Potency 18.8336 uM
- ATXN2 (ataxin 2): Potency 1.9953 uM; Potency 5.6234 uM; Potency 6.3096 uM
- CYP19A1 (cytochrome P450 family 19 subfamily A member 1): Potency 11.8832 uM
- CYP1A2 (cytochrome P450 family 1 subfamily A member 2)
- CYP2C19 (cytochrome P450 family 2 subfamily C member 19): Potency 6.3096 uM
- CYP3A4 (cytochrome P450 family 3 subfamily A member 4): Potency 3.1623 uM
- EHMT2 (euchromatic histone lysine methyltransferase 2): Potency 1.8888 uM; Potency 12.5893 uM
- ESR1 (estrogen receptor 1): Ratio Potency (uM) 10.6717 uM; Potency 15.089 uM
- GAPDH (glyceraldehyde-3-phosphate dehydrogenase)
- GLS (glutaminase): Potency 3.1623 uM
- GNAI1 (G protein subunit alpha i1): Potency 12.5893 uM
- HSPB1 (heat shock protein family B (small) member 1): Ratio Potency (uM) 4.26905 uM
- HTT (huntingtin): Potency 6.3096 uM
- KAT2A (lysine acetyltransferase 2A): Potency 15.8489 uM
- MAPK1 (mitogen-activated protein kinase 1): Potency 25.1189 uM
- MAPT (microtubule associated protein tau): Potency 28.1838 uM
- NCOA2 (nuclear receptor coactivator 2)
- NFKB1 (nuclear factor kappa B subunit 1): Potency 10.0 uM
- NR2F2 (nuclear receptor subfamily 2 group F member 2)
- NR3C1 (nuclear receptor subfamily 3 group C member 1)
- PAX8 (paired box 8)
- PKM (pyruvate kinase M1/2): Potency 10.0 uM
- PLA2G3 (phospholipase A2 group III)
- PPARD (peroxisome proliferator activated receptor delta): Potency 2.5922 uM
- PRMT1 (protein arginine methyltransferase 1)
- PRNP (prion protein (Kanno blood group))
- RGS12 (regulator of G protein signaling 12): Potency 12.5893 uM; Potency 25.1189 uM
- RGS4 (regulator of G protein signaling 4): Potency 2.1192 uM
- SMAD3 (SMAD family member 3): Potency 2.5119 uM
- STAT6 (signal transducer and activator of transcription 6): Potency 10.0 uM
- TDP1 (tyrosyl-DNA phosphodiesterase 1): Potency 0.5805 uM; Potency 0.8199 uM
- THPO (thrombopoietin): Potency 1.0 uM
- TP53 (tumor protein p53): Potency 2.5119 uM; Potency 3.1623 uM; Potency 6.3096 uM
- TRA (T cell receptor alpha locus)
- VDR (vitamin D receptor): Potency 2.8184 uM; Potency 7.9433 uM; Potency 35.4813 uM
